Gene set: tlr2
Organism: Homo sapiens
Source: Harmonizome dataset GeneRIF Biological Term Annotations
Set type: biological term
Association: gene-biological term associations from literature-supported statements describing functions of genes
Measurement: association by literature curation
toll-like receptor 2. The protein encoded by this gene is a member of the Toll-like receptor (TLR) family which plays a fundamental role in pathogen recognition and activation of innate immunity. TLRs are highly conserved from Drosophila to humans and share structural and functional similarities. They recognize pathogen-associated molecular patterns (PAMPs) that are expressed on infectious agents, and mediate the production of cytokines necessary for the development of effective immunity. The various TLRs exhibit different patterns of expression. This gene is expressed most abundantly in peripheral blood leukocytes, and mediates host response to Gram-positive bacteria and yeast via stimulation of NF-kappaB. [provided by RefSeq, Jul 2008] (NCBI Entrez Gene Database, 7097)

Genes (175):
RHOA, IL16, TFF3, TAP1, IFNB1, FASLG, IL1R1, CCR5, MAP2K1, IFNG, CCR2, APOH, CYLD, NACA2, CAPN1, LBP, MYD88, ITGB3, IL12B, AGER, TLR7, IL31, IL1RN, CCL13, MAP3K5,
ITGB1, BTK, TFAP2A, NOS2, ITGAL, MAL, TLR3, MAP3K8, SFTPD, JCHAIN, CCR9, MUC5B, SNAPIN, SMAD4, VTN, TGFB1, TLR9, TLR4, NLRP3, CD14, MAPK14, PLK1, CREB1, MRC1, ADIPOQ,
CXCL8, EGFR, FCN1, MIR143, IRAK4, TICAM2, STAT3, ARRB2, HIF1A, MAPK3, CCR1, TNF, TLR2, MIR146A, NOD1, SP1, IRF6, PROM1, MIR19A, MAPK7, HSPD1, DEFB4A, MBL2, PLA2G4A, SMAD3,
CD200, CSF3, AKT1, MIR1915, NDUFA2, HSPA4, MIR1225, CYP1A1, PTGS2, BGN, BMPR2, TLR6, CNPY4, ITGA3, NLRP2, DUSP14, F2RL1, DEFB103B, LY96, RELA, VDR, HMGB1, MMP9, CLEC7A, ITGB2,
CYTH1, YWHAQ, NFKB1, C3, NCR2, TREM1, AIF1, CAMP, CLEC4M, MAPK1, IMPDH2, HSPA1A, MIR132, SLC11A1, FGF10, IRAK1, IL22, GPATCH1, EIF2AK2, RIGI, IFNGR1, CD36, PROKR2, CX3CR1, TLR10,
IRAK3, IL6, IRF3, VCAN, DUSP1, NOTCH1, ITGAM, WNT5A, CXCL10, MIR212, IL12A, TLR5, CD209, TOLLIP, RPS6KB1, F2R, TIRAP, TLR1, SOCS1, SPI1, PLA2G4B, RAC1, HSP90B1, CCR10, IL17A,
IL1B, HLA-DRA, CYBB, MAP3K7, IL10, SOCS3, SFTPA1, NOD2, PAX2, CCL2, SAA1, TLR8, IL23A, CD47, MUC1, LTF, CD44, ZG16B, PIK3CA, TRAF6, PLAUR, CRYAB, CCL5, TEK, PTPRC
